# Hip Dislocation, Congenital

Organism: Homo sapiens
Source: DisGeNET, all sources
Class: Congenital Abnormality

Score 0.1 to 0.3 (3):
- COL5A1 (collagen type V alpha 1 chain)
- COL6A2 (collagen type VI alpha 2 chain)
- DYNC1H1 (dynein cytoplasmic 1 heavy chain 1)

Score below 0.1, mostly text-mined (3):
COL1A1, HOXB9, GDF5

UMLS: C0019555
